# negative regulation of mesenchymal cell apoptotic process (GO:2001054)

Organism: Rattus norvegicus
Source: miEAA, GO Annotations mature

microRNAs (1):
rno-miR-378a-5p
